mitotic nuclear division
Drosophila melanogaster, Gene Ontology annotations

A mitotic cell cycle process comprising the steps by which the nucleus of a eukaryotic cell divides; the process involves condensation of chromosomal DNA into a highly compacted form. Canonically, mitosis produces two daughter nuclei whose chromosome complement is identical to that of the mother cell.

Identifier: GO:0140014
Synonyms: mitosis
Parent terms: is a nuclear division; is a mitotic cell cycle process
Child terms with annotated genes: mitotic sister chromatid segregation (98); mitotic centrosome separation (7); exit from mitosis (2); generative cell mitosis (1); mitotic nuclear membrane organization (3)
Aspect: biological process
Evidence codes: IMP mutant phenotype

Genes annotated directly (1):
- Mms19 (Mms19): involved in, IMP PMID:33211700

Further genes annotated to more specific terms (105):
Fign Yeti DCTN2-p50 Cenp-C CG13137 Nnf1b Cap-G CG5498 Orc5 corto dgt2 Eb1 Ndc80 Lhr pont Spc25 dgt5 Invadolysin Incenp polo bel CycA dgt3 neb btv
dgt4 barr Nnf1a Aladin kl-2 chb Lam vih CG42399 Rpn10 Nuf2 pim wac aub ball ph-p CycB Mink tum aust gammaTub23C CG8188 rod luna Kat60
aurA Mgtor msd1 Mis12 mst Cep135 sls thr cmet Zw10 mgr Vhl Rok feo borr pav RecQ5 Cap-H2 Klp67A Mzt1 Kmn1 Orc2 glu prod spn-E
SMC2 Cap-D3 Slbp Hmr Dhc98D gammaTub37C Ankle2 Det vas sau ncd Pp1-87B sofe nudE Sse Top2 Klp61F His3.3B Mad1 aurB msd5 cid DCTN1-p150 spas msps
dgt6 His3.3A Cap-D2 RacGAP84C Su(var)2-HP2
